GO term: positive regulation of focal adhesion disassembly
Species: Canis lupus familiaris
Database: Gene Ontology annotations
Description: Any process that activates or increases the frequency, rate or extent of disaggregation of a focal adhesion into its constituent components.
Identifier: GO:0120183
Parent terms: is a regulation of focal adhesion disassembly; is a positive regulation of cell-substrate junction organization
Regulates: positively regulates focal adhesion disassembly
Aspect: biological process
Evidence codes: IEA electronic annotation

Genes annotated directly (1):
- DUSP3 (dual specificity phosphatase 3): involved in, IEA
